# increased urine sodium level

Organism: Mus musculus (genes given as human orthologs)
Source: Harmonizome dataset MPO Gene-Phenotype Associations
Set type: phenotype
Association: gene-phenotype associations from phenotyping studies of knockout mice
Measurement: association by various assays depending on phenotype

higher than normal amount of sodium in the urine (Mammalian Phenotype Ontology, MP_0006316)

Genes (20):
CLDN2, CLDN7, CYBB, DRD2, KCNK5, LIN7C, MPV17, NR3C2, SCNN1G, SGK1, SLC12A1, SLC2A9, SLC4A11, SLC4A4, SLC5A2, STK39, TFCP2L1, UMOD, VDR, WNK4

Link: http://www.informatics.jax.org/searches/Phat.cgi?id=MP:0006316
